Organism: Homo sapiens
Source: CellMarker 2.0
Tissue: Peripheral blood
Condition: normal

Marker genes (3):
- CR2 (complement C3d receptor 2): reported as CD21; experiment (PMID 31408436)
- CD27 (CD27 molecule): experiment (PMID 31408436)
- FCRL4 (Fc receptor like 4): experiment (PMID 31408436)

Cell type: Tissue-like memory B cell, Peripheral blood
Papers: Tumor infiltrating B-cells signal functional humoral immune responses in breast cancer. JCI insight 2019 (PMID 31408436)
